# negative regulation of transmission of nerve impulse

Organism: Homo sapiens
Source: Gene Ontology annotations
Aspect: biological process
Evidence codes: IEA electronic annotation; IMP mutant phenotype; ISS sequence or structural similarity

Any process that stops, prevents, or reduces the frequency, rate or extent of transmission of a nerve impulse, the sequential electrochemical polarization and depolarization that travels across the membrane of a neuron in response to stimulation.

Genes annotated directly (2):
- GLRA1 (glycine receptor alpha 1): involved in, IMP PMID:11973623
- GRP (gastrin releasing peptide): involved in, ISS

Genes annotated directly: involved in, IEA (4):
- AVP (arginine vasopressin)
- AVPR1A (arginine vasopressin receptor 1A)
- HCRT (hypocretin neuropeptide precursor)
- MTNR1B (melatonin receptor 1B)

Further genes annotated to more specific terms (1):
NPY2R

Identifier: GO:0051970
Synonyms: down regulation of transmission of nerve impulse; down-regulation of transmission of nerve impulse; downregulation of transmission of nerve impulse; negative regulation of conduction of nerve impulse
Parent terms: is a negative regulation of cell communication; is a negative regulation of nervous system process; is a regulation of transmission of nerve impulse
Regulates: negatively regulates transmission of nerve impulse
Child terms with annotated genes: negative regulation of neuronal action potential (1)
